microRNA set: SYNCRIP
Species: Homo sapiens
Database: miEAA, NPInter precursor

microRNAs (1):
- hsa-mir-148b
